Organism: Homo sapiens
Source: HGNC gene groups

Members (2):
- AMZ1
- AMZ2

Gene group: M54 metallopeptidase family
Identifier: HGNC group 2107
Parent terms: subgroup of Metallopeptidases
